Transcription factor: Rxrg (retinoid X receptor gamma)
Species: Mus musculus
Database: UniBind robust binding sites
Method: ChIP-seq peaks with a well-placed motif match, within 1000 bases of a transcription start site; from most of the collection's experiments

Genes with a site, most supported first (177):
Tnr, Gm33035, Cdk15, Vwc2l, Marchf4, Rap1gap2, H4c12, H4c1, H1f1, Scgn, Snap25, H2bc21, H2ac20, Gm15444, ENSMUSG00000106431, Acp6, Tomm5, ENSMUSG00000094372, Gm44044, Adgra2, Nrg1, LOC139432820, Rpl10-ps2, Dusp9, Prdm14,
Cnga3, Nms, Platr12, ENSMUSG00000094655, ENSMUSG00000093843, Plcd4, Nyap2, Cntnap5b, Dpp10, Dedd, Syt14, Gm37691, Sgk1, ENSMUSG00000111950, Gtf3c6, ENSMUSG00000065870, Snord3a, Rhobtb1, ENSMUSG00000037747, Chchd10, Eef2, Tph2, Cdk2, Gabrg2, ENSMUSG00000080487,
Glra1, Rnft1, Gm53036, Ghdc, Rnf213, Unc79, ENSMUSG00000096410, H4c9, H2bc11, H2ac11, H4c8, Gm11335, H4c6, H4c4, H2bc6, H1f4, ENSMUSG00000080741, H2ac4, ENSMUSG00000106203, H4c2, ENSMUSG00000075029, Nrsn1, Gm40909, ENSMUSG00000114491, Kif13a,
Eif4e1b, Gm16249, Gm48170, Zfp998, Cadps, Dusp13b, ENSMUSG00000084940, Kcnma1, 4930519K11Rik, Ankrd28, ENSMUSG00000115209, Slc35f4, Nefm, Cacng2, ENSMUSG00000092375, Aco2, Phf5a, Atf7, Gm38619, Tmem191, St6gal1, BC106179, ENSMUSG00000084602, Drd3, Riok2,
Gm53028, ENSMUSG00000094969, Enpp4, Mir7b, A230051N06Rik, Eml4, Rnf125, Syt4, Gm36092, Cpt1a, ENSMUSG00000117700, Gm50101, Fam163b, Fubp3, Swi5, Dab2ip, Gm13593, Csrnp3, Slc43a1, Gm14209, Gm14225, Cebpb, Mtg2, Ppdpf, Muc1,
H2ac21, Gm42743, Gm20628, H2bc18, Olfm3, Eif4e, Mir1956, Pdlim5, Ankrd13c, Clvs1, Gm12668, Orc1, Prpf38a, Dlgap3, Zdhhc18, Spp1, Gm42793, Svop, Gm43122, Micall2, Stra8, Mkrn1, Gm10244, Washc2, 9530062K07Rik,
H4c16, Gm43969, Tnnt1, Brsk1, Tmem145, Nphs1os, Gm44837, Slc6a16, Gm44969, Slc17a6, ENSMUSG00000069196, Anpep, Rnf169, Tnrc6a, ENSMUSG00000000486, Tti2, Snord13, Glra3, Gm7948, Syce2, Dok4, Cplx3, Uchl4, Ciao2a, Ankrd34c,
Mobp, Rhox11
